microRNA set: ATP11A
Species: Homo sapiens
Database: miEAA, miRTarBase mature

microRNAs (28):
hsa-miR-617 hsa-miR-4777-5p hsa-miR-522-5p hsa-miR-8067 hsa-miR-6508-5p hsa-miR-519a-5p hsa-miR-520c-5p hsa-miR-526a-5p hsa-miR-3121-3p hsa-miR-484 hsa-miR-337-3p hsa-miR-202-5p hsa-miR-211-3p hsa-miR-365a-5p hsa-miR-769-5p hsa-miR-519b-5p hsa-miR-92a-3p hsa-miR-770-5p hsa-miR-519c-5p hsa-miR-4712-5p hsa-miR-518e-5p hsa-miR-518d-5p hsa-miR-197-3p hsa-miR-744-5p hsa-miR-523-5p
hsa-miR-365b-5p hsa-miR-518f-5p hsa-miR-5680
